Organism: Homo sapiens
Source: Harmonizome dataset GO Biological Process Annotations 2015
Set type: biological process

Genes (8):
AICDA, APOBEC1, APOBEC2, APOBEC3C, APOBEC3F, APOBEC3G, APOBEC3H, CDA

Gene list: cytidine deamination
The removal of amino group in the presence of water. (Gene Ontology, GO_0009972)
Link: http://amigo.geneontology.org/amigo/term/GO:0009972
